Organism: Homo sapiens
Source: miEAA, NPInter precursor

microRNAs (2):
hsa-mir-222, hsa-mir-29c

microRNA set: NONHSAG054798
